# catalase complex

Organism: Mus musculus
Source: Gene Ontology annotations
Aspect: cellular component
Evidence codes: IEA electronic annotation; ISO sequence orthology

A protein-containing complex that is capable of catalase activity.

Genes annotated directly (1):
- Cat (catalase): part of, IEA; ISO

Identifier: GO:0062151
Parent terms: is a oxidoreductase complex
